Set: TG(18:3(6Z,9Z,12Z)/18:1(11Z)/22:6(4Z,7Z,10Z,13Z,16Z,19Z))
Species: Homo sapiens
Database: Harmonizome dataset HMDB Metabolites of Enzymes
Link: http://www.hmdb.ca/metabolites/HMDB52983
Set type: metabolite
Association: protein-metabolite associations by manual literature curation
Measurement: association by literature curation

Genes (34):
APOA1, APOA4, APOA5, APOB, APOC3, APOE, CD36, CEL, CES1, CETP, CPT1A, CPT1B, CPT2, DGAT1, DGAT2, LIPA, LIPC, LIPE, LIPF, LIPG, LPL, MGLL, MOGAT1, MOGAT2, MOGAT3,
MTTP, P4HB, PLB1, PNLIP, PNLIPRP1, PNLIPRP2, PNPLA3, PNPLA4, SLC27A1
